Phenotype: Abnormal sclera morphology
Species: Homo sapiens
Database: Human Phenotype Ontology gene annotations
Description: An abnormality of the sclera.
Identifier: HP:0000591
Synonyms: Abnormality of the sclera
Parent terms: is a Abnormal eye morphology
Child terms with annotated genes: Blue sclerae (112); Limbal dermoid (9); Pigmentation of the sclera (2); Scleral rupture (1); Ocular melanocytosis (1); Scleral thickening (2); Scleral staphyloma (12); Scleritis (9); Episcleritis (5); Abnormal scleral thickness (4)

Genes with this phenotype in their diseases (1):
- CLCNKB (chloride voltage-gated channel Kb): Bartter disease type 3 (OMIM:607364)

Genes in whose patients this phenotype was looked for and not seen (3):
- FKBP10 : Bruck syndrome 1 (OMIM:259450, 0/2)
- XYLT2 (xylosyltransferase 2): spondylo-ocular syndrome (OMIM:605822, 0/2)
- SP7 (Sp7 transcription factor): osteogenesis imperfecta type 12 (OMIM:613849, 0/1)

Further genes annotated to more specific terms (154):
CANT1, OCA2, CACHD1, COL12A1, COL5A1, PPIB, PPP1R21, ZNF469, SLC39A13, TENT5A, KDM1A, C1R, B3GAT3, PAX2, CREB3L1, ESCO2, SON, GNB2, TGFB2, PSMB8, UROD, SEC24D, NXN, POLRMT, FKBP10,
SALL1, P4HB, MESD, WNT1, TEK, DPAGT1, SERPINH1, PIGT, DVL3, HYAL2, GeneID:105259599, TMEM38B, ARL2, INPPL1, PLOD1, RPS23, GHR, TMEM163, XYLT1, MSX2, MED27, SLC29A3, CYB5A, CSGALNACT1, PYCR1,
CTCF, DNASE1L3, UROS, FBN1, CFAP410, ADAMTS2, MDGA2, NFIX, TELO2, TRMT10A, LTBP2, PHLDB1, IGF2, BEST1, FEM1B, CHSY1, HGD, ENPP1, PRTN3, DVL1, KDM6A, EMILIN1, MVK, CTSK, CHST3,
PGM1, SLC26A2, PTEN, SMAD2, GDF11, PPP1R15B, TGFBR2, B4GALT7, MED16, B3GALT6, MC1R, ROR2, ADAMTSL2, WWOX, PUS3, DACT1, PRDM5, NLRP3, ALPL, SMAD3, MFRP, WASF1, UNC45A, BCL11A, POLR3A,
KRAS, RBSN, FKBP14, KMT2A, GATA1, SF3B2, IFITM5, AKT1, DSE, FZD2, IPO8, HADHA, PTPN22, CRTAP, PRKG2, PAX1, VPS4A, RYR3, COL1A2, DNM1L, PRSS56, PRMT7, ABCC6, MYOC, FGFR1,
HLA-DPB1, ATP6V0A2, HLA-DPA1, COG4, CHST14, CYB5R3, KMT2D, RMRP, SERPINF1, MBTPS2, PRKAR1A, WNT5A, RNU4-2, MAP3K7, CA2, TGFBR1, AMOTL1, EXOSC1, BMP1, CTLA4, COL1A1, HECTD4, CYP1B1, MEGF8, IMPG2,
LRP5, TGFB3, TRMT5, KIFBP
